# folic acid transport

Organism: Homo sapiens
Source: Harmonizome dataset GO Biological Process Annotations 2023
Set type: biological process
Association: gene-biological process associations from curated gene annotations
Measurement: association by literature curation

The directed movement of folic acid (pteroylglutamic acid) into, out of or within a cell, or between cells, by means of some agent such as a transporter or pore. Folic acid is widely distributed as a member of the vitamin B complex and is essential for the synthesis of purine and pyrimidines. (Gene Ontology, GO_0015884)

Genes (8):
ABCC5 FOLR1 FOLR2 FOLR3 PDPN SLC19A1 SLC25A32 SLC46A1

Link: http://amigo.geneontology.org/amigo/term/GO_0015884
